MYLK2 (myosin light chain kinase 2)
Homo sapiens, KEA3, PhosD.All library

Content: substrates predicted by PhosD

Predicted substrates (62):
ABL1 BMPR2 BTK CDK1 CDK4 CLTC CRY1 CSNK1E CSNK2A1 CTNNB1 CTNND1 DAPK1 EEF2K EGFR EPRS1 FGFR1 FYN HCK HIPK2 IFRD1 JAK2 MAP2K4 MAP2K7 MAP3K1 MAP3K2
MAP3K3 MAP3K4 MAP3K7 MAPK1 MAPK14 MAPK3 MAPK7 MAPK8 MAPK9 MEF2C MEF2D MKNK2 MLKL MTOR MYLK2 PDPK1 PKMYT1 PPP2R1A PPP2R1B PPP2R5A PPP2R5B PPP2R5C PPP2R5D PPP2R5E PRKAA1
PRKD1 PRKDC RAF1 RET RIPK1 RIPK3 RPS6KB1 RPTOR STK24 STK25 TICAM1 VRK2
